GO term: melanosome transport
Species: Canis lupus familiaris
Database: Gene Ontology annotations
Description: The directed movement of melanosomes into, out of or within a cell, or between cells, by means of some agent such as a transporter or pore.
Identifier: GO:0032402
Parent terms: is a melanosome localization; is a establishment of melanosome localization; is a pigment granule transport
Aspect: biological process
Evidence codes: IBA biological aspect of ancestor; IEA electronic annotation; ISS sequence or structural similarity

Genes annotated directly (2):
- MREG (melanoregulin): involved in, IEA; IBA
- RAB11A (RAB11A, member RAS oncogene family): involved in, ISS; IBA; IEA

Genes annotated directly: involved in, IEA (4):
RAB1A BLOC1S3 BLOC1S5 RAB17
